Gene list: diethylstilbestrol CTD 00005818
Species: Homo sapiens
Database: Enrichr library DSigDB
Set type: genes related to a drug: targets, kinase assay hits, perturbation signatures and literature links
Resource: http://tanlab.ucdenver.edu/DSigDB/DSigDBv1.0/

Genes (233):
ABCB1, ABCB11, ABCC3, ACKR2, ADAMTS9, ADCY1, ADORA1, AFF3, AHR, ALPG, ANO1, ANPEP, APAF1, APOE, AR, ARHGDIA, ARL4D, ASRGL1, B4GALT1, BFSP2, CA2, CABLES1, CAMK4, CAPN9, CAPNS1,
CASP3, CBFA2T3, CCND1, CDC20, CDK10, CDK5, CDKN1C, CEBPB, CEBPD, CFAP126, CFAP45, CHAC2, CHRM4, CHRNA3, CHRNA4, CHRNB2, CHRNB4, CILP, CITED2, CKS1B, CKS2, CLU, CREBBP, CTSB, CYCS,
CYP11A1, CYP19A1, CYP1A1, CYP1A2, CYP2B6, CYP2C19, CYP2C9, CYP2D6, CYP3A4, DAD1, DCC, DDIT3, DDR1, DEPTOR, DHRS3, DLX4, DNAI7, DNPH1, DOK4, EEIG1, EFEMP2, EGLN3, EGR3, ELF3, ENO2,
EP300, EPB41L2, ERP27, ESPN, ESR1, ESR2, ESRRA, ESRRB, ESRRG, EZH2, FAM107A, FGR, FHL2, FLT3LG, FNDC11, FOLR1, FOSL1, FOXD1, FOXJ1, FUT5, FZD2, FZD5, G0S2, GALNT4, GALR2,
GDPD5, GFER, GMNN, GNA15, GREB1, GSTM3, GSTP1, HAPLN3, HES2, HINT1, HOTAIR, HOXA10, HOXA9, HSD17B1, HSD3B1, HSPB1, IGFBP2, IGFBP6, IL4R, ITGB7, ITPK1, JAG1, JAK3, KCNF1, KCNJ5,
KLK3, KMT2A, KMT2C, KRT17, LAMB3, LAMP3, LTF, LYN, MAOA, MAP2K1, MDM2, MDM4, MEOX1, MET, MFGE8, MIR34B, MLH1, MLPH, MMP11, MSMB, MYC, MYH10, NCOA1, NCOA2, NFE2L2,
NGEF, NIBAN2, NME1, NME2, NOP2, NR1H4, NR1I2, NR1I3, NR3C1, NRIP1, NRTN, OLFM1, OLFML3, PDCD6, PDZK1, PGR, PIK3IP1, PIM1, PKDCC, PLCB1, PLXDC2, POLA1, PRKCSH, PRL, PRODH,
PRR5L, PTMA, RAB20, RAP1GAP, RASAL1, RBM24, RBP1, RELA, RELN, REN, RFC5, RGS10, RPA3, RPS19, RPS3A, S1PR3, SAT1, SELENBP1, SERPINA3, SIAH2, SKI, SLC12A2, SLC2A1, SLC3A2, SLC5A7,
SLC6A14, SLC6A6, SLC7A11, SLC7A5, SOX17, STAT1, STS, SULT1E1, TAAR1, TFF1, TGFA, TGFB3, THBS1, TNFRSF25, TNK2, TNNC1, TNNI3, TNNT2, TOB1, TRAF3, TRPC5, TSHB, TSHR, TUBB4A, UGT1A1,
UGT1A3, UGT1A8, UGT2B7, WARS1, WNT2B, WNT7A, YWHAB, ZMYND10
